Organism: Nakaseomyces glabratus CBS 138
Source: Gene Ontology annotations
Aspect: molecular function
Evidence codes: IEA electronic annotation

Genes annotated directly (2):
- CAGL0F08063g: enables, IEA
- CAGL0I02156g: enables, IEA

GO term: 1-phosphatidylinositol binding
Binding to a phosphatidylinositol, a glycophospholipid with its sn-glycerol 3-phosphate residue is esterified to the 1-hydroxyl group of 1D-myo-inositol.
Identifier: GO:0005545
Parent terms: is a phospholipid binding
